# N(6),N(6),N(6)-trimethyl-L-lysine transmembrane transporter activity

Organism: Rattus norvegicus
Source: Gene Ontology annotations
Aspect: molecular function
Evidence codes: IEA electronic annotation; ISO sequence orthology

Enables the transfer of N(6),N(6),N(6)-trimethyl-L-lysine from one side of a membrane to the other.

Genes annotated directly (1):
- Slc25a45 (solute carrier family 25, member 45): enables, IEA; ISO

Identifier: GO:7770026
Parent terms: is a L-amino acid transmembrane transporter activity
